Gene list: Inh L1-6 SST NPY (Sset Chodl) - Brain
Species: Homo sapiens
Database: Enrichr library HuBMAP ASCTplusB augmented 2022
Set type: marker genes of a cell type
Resource: https://hubmapconsortium.github.io/ccf-asct-reporter/

Genes (101):
ABLIM2, ACTN2, ADAMTS8, ADGRA1, AK5, ASIC2, C1QL2, C2orf80, CACNG3, CALY, CAMK1G, CAMK2A, CAMKV, CASQ1, CBLN4, CCK, CCKBR, CHN1, CHRM1, CMTM5, CPNE6, CREG2, CRH, CRYM, DDN,
DMRTC1B, DRD1, EPHB6, EXTL1, FAM163B, FXYD7, GABRA5, GAD2, GAS7, GDA, GNG3, GPR6, GPR88, GRM3, HHATL, HPCA, HS3ST2, HTR1E, KCNF1, KCNH3, KCNJ10, KCNJ4, KCNK4, KNDC1, LAMP5,
LL0XNC01-16G2.1, LRRC3B, LRTM2, LY6H, MAL, MCHR2, MPPED1, MTURN, MYBPC1, NECAB1, NETO1, NPY, NRGN, NTSR2, PACSIN1, PCDH8, PCP4L1, PDE2A, PDYN, PHF24, PLAAT5, PNMA8B, PRKCG, PRR18, PSD,
PTPN5, PTPRT, RAPGEF4, RBP4, RUNDC3A, RXRG, SCN2B, SERPINI1, SERTM1, SLC25A18, SLC32A1, SLC39A12, SLCO1C1, SMIM43, SOHLH1, SOWAHA, SST, SYN2, SYNPR, TAC3, TAFA1, TCEAL6, TMEM229A, VIP, VXN,
WIF1
